Cell type: Homoeostatic, Brain
Species: Mus musculus
Database: singleCellBase
Papers: A MAC2-positive progenitor-like microglial population is resistant to CSF1R inhibition in adult Mouse brain
Tissue: Brain

Markers, PMID 33054973 (3):
P2ry12, Tmem119, Trem2
